PMC11481653-mmc33.pdf-104-RXRA_RXRA
Homo sapiens, Harmonizome dataset Rummagene Transcription Factor Associations 2026

Study: PMC11481653
Set type: transcription factor
Association: gene-transcription factor associations from automated text-mining of biomedical literature
Measurement: association by text-mining

Genes (13):
- PRSS1 (serine protease 1)
- MAPK14 (mitogen-activated protein kinase 14)
- CDK2 (cyclin dependent kinase 2)
- CCNA2 (cyclin A2)
- PPARG (peroxisome proliferator activated receptor gamma)
- HSP90AB1 (heat shock protein 90 alpha family class B member 1)
- ESR2 (estrogen receptor 2)
- ESR1 (estrogen receptor 1)
- CHEK1 (checkpoint kinase 1)
- COLQ (collagen like tail subunit of asymmetric acetylcholinesterase)
- GSK3B (glycogen synthase kinase 3 beta)
- CAMSAP2 (calmodulin regulated spectrin associated protein family member 2)
- DPP4 (dipeptidyl peptidase 4)
